Organism: Mus musculus
Source: MSigDB 2026.2.Mm, Mammalian Phenotype Ontology

Members (13):
- Atp4a (ATPase, H+/K+ exchanging, gastric, alpha polypeptide)
- Cpox (coproporphyrinogen oxidase)
- Fech (ferrochelatase)
- Kcne2 (potassium voltage-gated channel, Isk-related subfamily, gene 2)
- Nckap1l (NCK associated protein 1 like)
- Picalm (phosphatidylinositol binding clathrin assembly protein)
- Slc11a2 (solute carrier family 11 (proton-coupled divalent metal ion transporters), member 2)
- Slc40a1 (solute carrier family 40 (iron-regulated transporter), member 1)
- Spta1 (spectrin alpha, erythrocytic 1)
- Steap3 (STEAP family member 3)
- Tent5c (terminal nucleotidyltransferase 5C)
- Tfrc (transferrin receptor)
- Uros (uroporphyrinogen III synthase)

Set: MP_HYPOCHROMIC_MICROCYTIC_ANEMIA
hemoglobin deficiency resulting from a reduction in the concentration of hemoglobin in red cells, where the erythrocyte corpuscular volume is smaller than normal
Exact source: MP:0008388
